Organism: Mus musculus (genes given as human orthologs)
Source: Harmonizome dataset MPO Gene-Phenotype Associations
Set type: phenotype
Association: gene-phenotype associations from phenotyping studies of knockout mice
Measurement: association by various assays depending on phenotype

Genes (11):
TRPV1 SLC29A1 PRKCG CCL13 GPR26 UNC79 FAAH GRM2 SLC6A1 EPS8 CRHR1

Gene set: preference for addictive substance
strong predilection for an addictive substance (Mammalian Phenotype Ontology, MP_0002553)
Link: http://www.informatics.jax.org/searches/Phat.cgi?id=MP:0002553
